Organism: Homo sapiens
Source: Probes & Drugs

Targets (5):
- CDK14 (cyclin dependent kinase 14): inhibitor; cellular pActivity 7.14
- CDK15 (cyclin dependent kinase 15): inhibitor; cellular pActivity 6.51
- CDK16 (cyclin dependent kinase 16): inhibitor; cellular pActivity 7.48
- CDK17 (cyclin dependent kinase 17): inhibitor; cellular pActivity 7.67
- CDK18 (cyclin dependent kinase 18): inhibitor; cellular pActivity 6.92

Compound: JA397
